Organism: Mus musculus
Source: MouseCyc, ConsensusPathDB

Genes (5):
Aldh2 Aldh7a1 Aldh9a1 Aldh1a7 Aldh3a2

Pathway: fatty acid α-oxidation
